Organism: Mus musculus
Source: MSigDB 2026.2.Mm, GO biological process

Members (801):
Zeb1, Nfib, Cdh1, Hhex, Foxa1, Rock2, Fgf10, Mamdc4, Myo3a, Tmod1, Nodal, Krt76, Pck1, Krt12, Prkch, Plaur, Casp6, Rilpl1, Ovol2, Nfe2l1, Id1, Zeb2, Hey1, Osr1, Slc44a4,
Ppp1r16b, Pnpla1, Cdx2, Pthlh, Fosl2, Gfi1, Clic6, Cxcr4, Krt31, Maff, Rab25, Cyp27b1, Stx2, Apold1, Lamb2, Rapgef3, Ipo7, Gdf3, Wnt5a, Ptch1, Krt9, Mef2c, Bfsp1, Ivl, Tbx1,
Bmp7, Ampd2, Percc1, Hnf1b, Foxa3, Ift74, Dsp, Bmp4, Nkx6-1, Pdgfb, Elf5, Krt5, Cnn3, Tprn, Ascl5, Aldoc, Spred2, Jag1, Ttc8, Ctsl, Myo7a, Ush2a, Wfdc2, Fam3c, E2f4,
Sox17, Six3, Foxp1, Heg1, Cd24a, Lbh, Rbpj, Pdpk1, B4galt1, Ezr, Hoxb13, Csta1, Ptk6, Gdf7, Alg10, Foxc2, Mcidas, Wnt4, Ptk7, Crygd, Stat5a, Kcne1, Adamtsl4, Adrm1, Ercc2,
Mir375, Cdc42, Il1a, Robo4, Foxl2, Add1, Gstk1, Krt13, Safb2, Smarca4, S1pr3, Bcl11b, Tgfb1i1, Tfcp2l1, Gdf2, Slc9a4, Pecam1, Ripor2, Wnt11, Mir541, Krt85, Cnmd, Gli2, Hsf4, Pbrm1,
Ros1, Il6st, Rab13, Frmd6, Ift22, Zdhhc21, Gmnc, Wdr72, Akr1b1, Cstdc6, Plaat3, Rapgef1, Grem1, Dmrt1, E2f8, Cdk1, Ces1f, Pelo, Sox11, Atoh8, Fa2h, Rapgef2, Hey2, Tfap2a, Rnase10,
Pkp1, Nrbp1, Plod3, Krt73, Igf1, Crhr2, Pou3f1, Id2, Cdh3, Ntrk1, Cdk6, Lama1, Msx2, Neurod1, Akap11, Clrn1, Kcnma1, Creb1, Rilpl2, Rheb, Erbb4, Stc1, Vhl, Krt28, Klf7,
Tagln, Krt2, Stat1, Fat1, Cd63, Rdx, Cryaa, Fndc3b, Tpp1, Krt10, Gdnf, Dact2, Ier3ip1, Wwtr1, Etv4, Wnt10b, Rap1a, Ankrd24, Acvr1, Tmem231, Kctd10, Extl3, Fzd7, Ihh, Edn1,
Jun, Pard3, Tmc1, Ikbkb, Mir205, Txnip, Maf, Gli1, Krt27, Six1, Pax2, Tie1, Slc9a2, Sprr2h, Krt80, Ubn1, Camsap3, Upk2, Ptch2, Krt40, Xdh, Ehf, Il31ra, Acer1, Tbx3,
Wdpcp, Cav1, Cldn3, Rfx3, Notch2, Lif, Cgn, Ascl1, Sgms1, Pdpn, Zfp703, Pkhd1, Cebpb, Upk3a, Cldn1, Clic5, Ift27, Syne4, Gata1, Vegfa, Cdh5, Ndp, B9d1, Agr2, Sox9,
Sprr5, Bmpr2, Myo9a, Hoxa7, Prok2, Mycn, Dnase1l2, Krt75, Triobp, Grhl2, Dlx5, Col4a1, Krt1, Cul7, Atp2b2, Stat5b, Bmp2, Errfi1, Numa1, Tgfbr1, Lta4h, Rfx6, Cd34, Arid4a, Abl1,
Sprr1a, S1pr1, Ift88, Krt86, Nr5a2, Dlx3, Muc2, Tmem79, Nkx6-3, Vezf1, Fgfr2, Sod1, Krt71, Hes1, Ppp3r1, Krt4, Reg3a, Cd109, Sprr2f, Jmjd1c, Epha2, Cdh2, Fem1b, Gabrb2, Hes5,
Cops3, Msx1, Tomt, Madcam1, Rac1, Pparg, Tcf21, Tcf15, Ptprs, Cul3, Vcl, Tecta, Onecut2, Dspp, Macroh2a1, Foxj2, Krtap6-5, Exph5, Serpine1, Krt17, Myd88, Eppk1, Nr2f2, Cps1, Pdzd7,
Lats1, Cited1, Strc, Cers3, Mir96, Erbin, Smad2, Anxa4, Upk1b, Rest, Kdm2a, Fasn, Flna, Cdh23, Bmp6, Sox3, Krt72, Clrn2, Met, F11r, Ncor2, Pih1d1, Cstdc4, Pou4f3, Yap1,
Rhob, Nkx2-1, Sprr2d, Tjp3, Men1, Hoxa5, Myadm, Evpl, Fshr, Smo, Vdr, Prom1, Sall1, Sult1b1, Krt25, Fndc3a, Ccdc78, Slc4a5, Ppp3ca, Tnmd, Tlr9, Pou2f3, Bad, Csta2, Arhgef26,
Trp63, Ugcg, Mafb, Keap1, Opn3, Sult2b1, Thra, Foxp3, Foxb1, Macroh2a2, Bmal1, Mir214, Ces1a, Epb41l5, Wnt9b, Kcnq1, Bmp5, Cpt1a, Krt6b, Sprr2k, Sox2, Tnf, Ctnnb1, Mesp1, Nphs2,
Skil, Luzp1, Smad4, Iqgap1, Mir875, Adam7, Sprr2i, Cep63, Hif1a, Id3, Ovol1, Akap9, Ceacam1, Dsg4, Btg1, Krt16, Spint2, Ccno, Pgr, Src, Acadvl, Sharpin, Esrp1, Stfa2l1, Krt83,
Ptpro, Barx1, Nherf1, Inhba, Crb3, Gsdmc2, Tmem132e, Mafg, Etv2, Lhx1, Gpx1, Gm5478, Cstdc5, Fer, Foxi3, Pter, Minar2, Ntrk3, Abi2, Intu, Itga2, Nphs1, Stfa1, Tsg101, Msi1,
Klf2, Cdkn1a, Krt77, Foxe3, Sidt2, Prox2, Pitx3, Bcr, Sox8, Cbfa2t2, Wt1, Jag2, Csta3, Ext1, Lats2, Krt79, Psap, Acvrl1, Anxa1, Amotl2, Whrn, Pax6, Pde4d, Shoc2, Dsg1c,
Esr2, Grxcr2, Rara, Pax8, Il17a, Krt36, Slc4a7, Ovol3, Ush1c, Krt39, Myo1e, Rbm4, Mycl, Sptbn4, Gpat4, Ajap1, Kdm5b, Xbp1, Mrtfa, Prkx, Tdrd7, Med1, Fzr1, Syt13, Sgpp1,
Krt84, Pgk1, Rab10, Arx, Cdsn, Sec24b, Dlx6, Ar, Foxn1, Foxc1, Cdhr2, Krt23, Spred3, Ncoa3, Klf4, Rhbdf2, Mir7-2, Sprr2b, Csf1r, Krt42, Hs3st3a1, Tmigd1, Fstl1, Dicer1, Upk1a,
Marveld2, Atoh1, Cdkn2a, Krt90, Klf5, Ctsb, Pof1b, Alox8, Dnph1, Ezh2, Ift20, Zfp36, Hoxb5, Axdnd1, Plk4, Slitrk6, Rbbp9, Rptor, Hpse, Kdr, Elmod3, Fzd4, Ggt1, Agt, Scx,
Krt32, Crhr1, Spdef, Tgm3, Fam20c, Ccdc88c, Trp73, Foxf1, Krt33a, Cdkn1c, Ifng, Esr1, Hsd17b4, Cyp26b1, Krt7, Mir7-1, Reg1, Gak, Smad3, Foxp4, Flvcr2, Kdm6b, Krt34, Tagln2, Fzd1,
Map7, Bfsp2, Hdac2, Irf6, Hs3st3b1, Tnfrsf1a, Prdm1, Vil1, Nfkbiz, Rarg, Basp1, Lef1, Pck2, Deup1, Hapln2, Ophn1, Hoxa13, Casp14, Nkx2-2, Clock, Thrb, Fgfr3, E2f7, Onecut1, Pcna,
Ptprq, Crygb, Dmbt1, C1galt1, Rock1, Pafah1b1, Krt6a, Afdn, Cep152, Tollip, Dsg1b, Apc, Myo6, S1pr2, Krt20, Nrg1, Klf15, Icam1, Sox18, Spink5, Fat4, Aimp2, Wnt16, Fgf2, Krt14,
Spred1, Cldn5, Flnb, Tjp2, Slc39a2, Tgfb1, Cux1, Myo3b, Proc, Lhfpl5, Cyp1a1, Gata3, Plaat1, Krt15, Vim, Abcb1b, Fbn1, Krt24, Srsf6, Emx1, Zfp36l1, Tgfb2, Spry1, Tjp1, Dsg2,
Insm1, Cftr, Frs2, Prox1, Plec, Col6a1, St14, Foxh1, Col18a1, Mir203, Krt81, Mir874, Prlr, Zfas1, Enam, Ubiad1, Abca12, Wdr77, Tmem100, Vdac1, Fn3k, Stfa3, Krt33b, Stk4, Msn,
Dab2, Foxj1, Sox4, Gabrb3, Acta2, Hydin, Scrib, Asah1, Ces1e, Fzd2, Foxa2, Frzb, Krt19, Gja1, Mtss1, Nppc, Neurog3, Lipa, Pls1, Tgm1, Rxra, Hrh2, Arid4b, Mmp9, Fgfr1,
Krt26, Sipa1l3, Grhl1, Asxl1, Cst3, Pcdh15, Chrd, Sprr2e, Nf2, Spag6l, Stfa2, Anxa7, Wnt1, Krt78, Sfn, Mir503, Tst, Magi2, Krtap6-3, Ptgs1, Rap1b, Nr0b1, Ntf5, Palld, Fgf8,
Vsig1, Tbc1d20, Dmd, Kdf1, Taf10, Mcoln3, Ift80, Pax4, Tfap2c, F2rl1, Abl2, Bdh2, Loricrin, Notch4, Rap2c, Hdac1, Atrx, Ccm2, Podxl, Npr2, Rarb, Plcb1, Ptgs2, Krt35, Sprr1b,
Acvr2b, Ercc3, Sh3bp1, Dlg5, Zfp800, Il1b, Spry2, Map2k1, Reg3g, Atf4, Sfrp4, Shroom3, Commd5, Mir450b, Cd2ap, Mnx1, Tigar, Zdhhc7, Krt87, Gm45837, Pdx1, Ednra, Yipf6, Gpr4, Cmtm6,
Grxcr1, Clic4, Sav1, Dsg1a, Dll1, Gata6, Ctnnd1, Rhoa, Gprc5d, Scel, Gata4, Gata5, Nup210l, Cdkn1b, Map3k1, Six2, Lamc1, Tmem38b, Gabra5, Magi1, Gsdma3, Nkx3-2, Casp3, Notch1, Bccip,
Krt82

Gene set: GOBP_EPITHELIAL_CELL_DIFFERENTIATION
epithelial cell differentiation
Exact source: GO:0030855
